Organism: Macaca mulatta
Source: Gene Ontology annotations
Aspect: molecular function
Evidence codes: IEA electronic annotation

Genes annotated directly (1):
- ASPDH: enables, IEA

GO term: L-aspartate dehydrogenase [NAD(P)+] activity
Catalysis of the reaction: Catalysis of the reaction: L-aspartate + NAD(P)+ + H2O = oxaloacetate + NH4+ + NADPH + H+.
Identifier: GO:0033735
Parent terms: is a amino-acid dehydrogenase [NAD(P)+] activity
